Phenotype: decreased frequency of meiosis I
Species: Schizosaccharomyces pombe
Database: PomBase single-locus phenotype annotations
Description: A cell population phenotype in which the frequency of occurrence of the first meiotic nuclear division, in which homologous chromosomes are normally paired and segregated from each other, is decreased.
Identifier: FYPO:0003380
Synonyms: decreased frequency of first meiotic nuclear division; decreased meiosis I; meiosis I: decreased frequency; reduced frequency of meiosis I
Parent terms: is a decreased frequency of meiosis

Genes whose perturbation gives this phenotype (2):
- cdc25 (protein tyrosine phosphatase Cdc25): cdc25-22 (amino_acid_mutation, Not assayed or wild type, microscopy) PMID:7498766
- mes1 (protein Mes1): mes1-K0 (amino_acid_mutation, Not assayed or wild type, microscopy) PMID:21389117
